Relations of Homo sapiens MYO15A in curated interaction databases, through Pathway Commons

MYO15A interacts with AGR2 (BioGRID) [PMID 30575818]; BRD4 (BioGRID) [PMID 32416067]; EPS8 (IntAct/BioGRID/HPRD) [PMID 16169070]; FASLG (IntAct/BioGRID) [PMID 19807924]; HSF4 (IntAct/BioGRID) [PMID 25036637]; JAZF1 (IntAct) [PMID 35016035]; USP13 (IntAct/BioGRID/HPRD) [PMID 16169070]; WHRN (HPRD) [PMID 15590698].